Gene list: TAF6
Species: Homo sapiens
Database: Harmonizome dataset NURSA Protein-Protein Interactions
Description: TAF6 RNA polymerase II, TATA box binding protein (TBP)-associated factor, 80kDa. Initiation of transcription by RNA polymerase II requires the activities of more than 70 polypeptides. The protein that coordinates these activities is transcription factor IID (TFIID), which binds to the core promoter to position the polymerase properly, serves as the scaffold for assembly of the remainder of the transcription complex, and acts as a channel for regulatory signals. TFIID is composed of the TATA-binding protein (TBP) and a group of evolutionarily conserved proteins known as TBP-associated factors or TAFs. TAFs may participate in basal transcription, serve as coactivators, function in promoter recognition or modify general transcription factors (GTFs) to facilitate complex assembly and transcription initiation. This gene encodes one of the smaller subunits of TFIID that binds weakly to TBP but strongly to TAF1, the largest subunit of TFIID. Alternative splicing results in multiple transcript variants. [provided by RefSeq, Jun 2010] (NCBI Entrez Gene Database, 6878)
Link: http://www.ncbi.nlm.nih.gov/gene/6878
Set type: interacting protein
Association: protein-protein associations by co-occurrence of proteins in complexes recovered using IP-MS
Measurement: protein complex by immuno-precipitation followed by mass spectrometry

Genes (2):
- TAF4 (TATA-box binding protein associated factor 4)
- TAF5 (TATA-box binding protein associated factor 5)
